Organism: Xenopus laevis
Source: Alliance of Genome Resources disease annotations
Evidence codes: IEA electronic annotation

Associated genes (87):
- adra2a.L (adrenoceptor alpha 2A L homeolog): implicated via orthology, IEA based on ADRA2A (Hsa)
- adra2a.S (adrenoceptor alpha 2A S homeolog): implicated via orthology, IEA based on ADRA2A (Hsa)
- ankk1.L (ankyrin repeat and kinase domain containing 1 L homeolog): implicated via orthology, IEA based on ANKK1 (Hsa)
- apc2.L (adenomatosis polyposis coli 2 L homeolog): implicated via orthology, IEA based on APC2 (Hsa)
- apc2.S (adenomatosis polyposis coli 2 S homeolog): implicated via orthology, IEA based on APC2 (Hsa)
- arrb2.L (arrestin beta 2 L homeolog): implicated via orthology, IEA based on ARRB2 (Hsa)
- arrb2.S (arrestin beta 2 S homeolog): implicated via orthology, IEA based on ARRB2 (Hsa)
- cck.L (cholecystokinin L homeolog): implicated via orthology, IEA based on CCK (Hsa)
- cck.S (cholecystokinin S homeolog): implicated via orthology, IEA based on CCK (Hsa)
- chrm5.L (cholinergic receptor, muscarinic 5 L homeolog): implicated via orthology, IEA based on CHRM5 (Hsa)
- chrm5.S (cholinergic receptor, muscarinic 5 S homeolog): implicated via orthology, IEA based on CHRM5 (Hsa)
- chrna4.L (cholinergic receptor, nicotinic alpha 4 L homeolog): implicated via orthology, IEA based on CHRNA4 (Hsa)
- chrna4.S (cholinergic receptor, nicotinic alpha 4 S homeolog): implicated via orthology, IEA based on CHRNA4 (Hsa)
- chrna5.L (cholinergic receptor nicotinic alpha 5 subunit L homeolog): implicated via orthology, IEA based on CHRNA5 (Hsa)
- chrna5.S (cholinergic receptor nicotinic alpha 5 subunit S homeolog): implicated via orthology, IEA based on CHRNA5 (Hsa)
- chrna6.L (cholinergic receptor, nicotinic alpha 6 L homeolog): implicated via orthology, IEA based on CHRNA6 (Hsa)
- chrnb3.L (cholinergic receptor, nicotinic beta 3 L homeolog): implicated via orthology, IEA based on CHRNB3 (Hsa)
- chrnb3.S (cholinergic receptor, nicotinic beta 3 S homeolog): implicated via orthology, IEA based on CHRNB3 (Hsa)
- chrnb4.L (cholinergic receptor, nicotinic beta 4 L homeolog): implicated via orthology, IEA based on CHRNB4 (Hsa)
- chrnb4.S (cholinergic receptor, nicotinic beta 4 S homeolog): implicated via orthology, IEA based on CHRNB4 (Hsa)
- comt.2.S (catechol-O-methyltransferase gene 2 S homeolog): implicated via orthology, IEA based on COMT (Hsa)
- comt.L (catechol-O-methyltransferase L homeolog): implicated via orthology, IEA based on COMT (Hsa)
- comt.S (catechol-O-methyltransferase S homeolog): implicated via orthology, IEA based on COMT (Hsa)
- creb1.L (cAMP responsive element binding protein 1 L homeolog): marker via orthology, IEA based on CREB1 (Hsa)
- creb1.S (cAMP responsive element binding protein 1 S homeolog): marker via orthology, IEA based on CREB1 (Hsa)
- cyp2a6.10.L (cytochrome P450 family 2 subfamily A member 6 gene 10 L homeolog): implicated via orthology, IEA based on CYP2A6 (Hsa)
- cyp2a6.2.L (cytochrome P450 family 2 subfamily a member 6 gene 2 L homeolog): implicated via orthology, IEA based on CYP2A6 (Hsa)
- cyp2a6.2.S (cytochrome P450 family 2 subfamily a member 6 gene 2 S homeolog): implicated via orthology, IEA based on CYP2A6 (Hsa)
- cyp2a6.3.L (cytochrome P450 family 2 subfamily A member 6 gene 3 L homeolog): implicated via orthology, IEA based on CYP2A6 (Hsa)
- cyp2a6.4.L (cytochrome P450 family 2 subfamily A member 6 gene 4 L homeolog): implicated via orthology, IEA based on CYP2A6 (Hsa)
- cyp2a6.5.L (cytochrome P450 family 2 subfamily A member 6 gene 5 L homeolog): implicated via orthology, IEA based on CYP2A6 (Hsa)
- cyp2a6.7.L (cytochrome P450 family 2 subfamily A member 6 gene 7 L homeolog): implicated via orthology, IEA based on CYP2A6 (Hsa)
- cyp2a6.8.L (cytochrome P450 family 2 subfamily A member 6 gene 8 L homeolog): implicated via orthology, IEA based on CYP2A6 (Hsa)
- cyp2a6.9.L (cytochrome P450 family 2 subfamily A member 6 gene 9 L homeolog): implicated via orthology, IEA based on CYP2A6 (Hsa)
- cyp2a6.L (cytochrome P450 family 2 subfamily A member 6 gene 1 L homeolog): implicated via orthology, IEA based on CYP2A6 (Hsa)
- cyp2a6.S (cytochrome P450 family 2 subfamily A member 6 gene 1 S homeolog): implicated via orthology, IEA based on CYP2A6 (Hsa)
- cyp2b6.L (cytochrome P450 family 2 subfamily B member 6 L homeolog): implicated via orthology, IEA based on CYP2B6 (Hsa)
- ddc.L (dopa decarboxylase L homeolog): implicated via orthology, IEA based on DDC (Hsa)
- ddc.S (dopa decarboxylase S homeolog): implicated via orthology, IEA based on DDC (Hsa)
- drd2.L (dopamine receptor D2 L homeolog): implicated via orthology, IEA based on DRD2 (Hsa)
- drd2.S (dopamine receptor D2 S homeolog): implicated via orthology, IEA based on DRD2 (Hsa)
- drd4.L (dopamine receptor D4 L homeolog): implicated via orthology, IEA based on DRD4 (Hsa)
- drd4.S (dopamine receptor D4 S homeolog): implicated via orthology, IEA based on DRD4 (Hsa)
- fignl1.L (fidgetin-like 1 L homeolog): implicated via orthology, IEA based on FIGNL1 (Hsa)
- fos.L (FBJ murine osteosarcoma viral oncogene homolog L homeolog): marker via orthology, IEA based on FOS (Hsa)
- fos.S (FBJ murine osteosarcoma viral oncogene homolog S homeolog): marker via orthology, IEA based on FOS (Hsa)
- gabbr1.L (gamma-aminobutyric acid (GABA) B receptor, 1 L homeolog): implicated via orthology, IEA based on GABBR1 (Hsa)
- gabbr1.S (gamma-aminobutyric acid (GABA) B receptor, 1 S homeolog): implicated via orthology, IEA based on GABBR1 (Hsa)
- gabbr2.S (gamma-aminobutyric acid (GABA) B receptor, 2 S homeolog): implicated via orthology, IEA based on GABBR2 (Hsa)
- galr1.L (galanin receptor 1 L homeolog): implicated via orthology, IEA based on GALR1 (Hsa)
- galr1.S (galanin receptor 1 S homeolog): implicated via orthology, IEA based on GALR1 (Hsa)
- grin2b.L (glutamate receptor, ionotropic, N-methyl D-aspartate 2B L homeolog): implicated via orthology, IEA based on GRIN2B (Hsa)
- grm5.L (glutamate receptor, metabotropic 5 L homeolog): implicated via orthology, IEA based on GRM5 (Hsa)
- grm5.S (glutamate receptor, metabotropic 5 S homeolog): implicated via orthology, IEA based on GRM5 (Hsa)
- hcrt.L (hypocretin (orexin) neuropeptide precursor L homeolog): marker via orthology, IEA based on HCRT (Hsa)
- hcrt.S (hypocretin (orexin) neuropeptide precursor S homeolog): marker via orthology, IEA based on HCRT (Hsa)
- htr1b.L (5-hydroxytryptamine (serotonin) receptor 1B, G protein-coupled L homeolog): implicated via orthology, IEA based on HTR1B (Hsa)
- htr1b.S (5-hydroxytryptamine (serotonin) receptor 1B, G protein-coupled S homeolog): implicated via orthology, IEA based on HTR1B (Hsa)
- htr2a.L (5-hydroxytryptamine (serotonin) receptor 2A, G protein-coupled L homeolog): implicated via orthology, IEA based on HTR2A (Hsa)
- htr2a.S (5-hydroxytryptamine (serotonin) receptor 2A, G protein-coupled S homeolog): implicated via orthology, IEA based on HTR2A (Hsa)
- htr3a.L (5-hydroxytryptamine (serotonin) receptor 3A, ionotropic L homeolog): implicated via orthology, IEA based on HTR3A (Hsa)
- htr3a.S (5-hydroxytryptamine (serotonin) receptor 3A, ionotropic S homeolog): implicated via orthology, IEA based on HTR3A (Hsa)
- lcp1.L (lymphocyte cytosolic protein 1 (L-plastin) L homeolog): implicated via orthology, IEA based on LCP1 (Hsa)
- lcp1.S (lymphocyte cytosolic protein 1 (L-plastin) S homeolog): implicated via orthology, IEA based on LCP1 (Hsa)
- ncam1.L (neural cell adhesion molecule 1 L homeolog): implicated via orthology, IEA based on NCAM1 (Hsa)
- ncam1.S (neural cell adhesion molecule 1 S homeolog): implicated via orthology, IEA based on NCAM1 (Hsa)
- npy2r.L (neuropeptide Y receptor Y2 L homeolog): implicated via orthology, IEA based on NPY2R (Hsa)
- npy2r.S (neuropeptide Y receptor Y2 S homeolog): implicated via orthology, IEA based on NPY2R (Hsa)
- npy2rl.S (neuropeptide Y receptor Y2 like S homeolog): implicated via orthology, IEA based on NPY2R (Hsa)
- nr3c1.L (nuclear receptor subfamily 3 group C member 1 L homeolog): implicated via orthology, IEA based on NR3C1 (Hsa)
- nr3c1.S (nuclear receptor subfamily 3 group C member 1 S homeolog): implicated via orthology, IEA based on NR3C1 (Hsa)
- nrxn3.L (neurexin 3 L homeolog): implicated via orthology, IEA based on NRXN3 (Hsa)
- nrxn3.S (neurexin 3 S homeolog): implicated via orthology, IEA based on NRXN3 (Hsa)
- ntrk2.L (neurotrophic receptor tyrosine kinase 2 L homeolog): implicated via orthology, IEA based on NTRK2 (Hsa)
- ntrk2.S (neurotrophic receptor tyrosine kinase 2 S homeolog): implicated via orthology, IEA based on NTRK2 (Hsa)
- oprm1.L (opioid receptor, mu 1 L homeolog): implicated via orthology, IEA based on OPRM1 (Hsa)
- oprm1.S (opioid receptor, mu 1 S homeolog): implicated via orthology, IEA based on OPRM1 (Hsa)
- pomc.L (proopiomelanocortin L homeolog): implicated via orthology, IEA based on POMC (Hsa)
- pomc.S (proopiomelanocortin S homeolog): implicated via orthology, IEA based on POMC (Hsa)
- rad52.S (RAD52 homolog, DNA repair protein S homeolog): implicated via orthology, IEA based on RAD52 (Hsa)
- rapgef3.L (Rap guanine nucleotide exchange factor 3 L homeolog): implicated via orthology, IEA based on RAPGEF3 (Hsa)
- rapgef3.S (Rap guanine nucleotide exchange factor 3 S homeolog): implicated via orthology, IEA based on RAPGEF3 (Hsa)
- rptor.L (regulatory associated protein of MTOR, complex 1 L homeolog): implicated via orthology, IEA based on RPTOR (Hsa)
- slc6a3.S (solute carrier family 6 (neurotransmitter transporter), member 3 S homeolog): implicated via orthology, IEA based on SLC6A3 (Hsa)
- tlr3.L (toll like receptor 3 L homeolog): marker via orthology, IEA based on TLR3 (Hsa)
- tph1.L (tryptophan hydroxylase 1 L homeolog): implicated via orthology, IEA based on TPH1 (Hsa)
- ttc12.L (tetratricopeptide repeat domain 12 L homeolog): implicated via orthology, IEA based on TTC12 (Hsa)

Disease: nicotine dependence
A substance dependence that is characterized by a physical dependence on nicotine.
Identifier: DOID:0050742
Synonyms: Nicotine Use Disorder; Tobacco Dependence; tobacco use disorder
Parent terms: is a substance dependence
